SCD5 (Saccharomyces cerevisiae): relations recorded in curated interaction databases

SCD5 interacts with CDC37 (BioGRID) [PMID 24452458]; SLA2 (BioGRID) [PMID 12181333].